Organism: Sus scrofa
Source: Gene Ontology annotations
Aspect: biological process
Evidence codes: IBA biological aspect of ancestor; IEA electronic annotation

Genes annotated directly (3):
- GNAT1 (G protein subunit alpha transducin 1): involved in, IBA; IEA
- RGS9BP (regulator of G protein signaling 9 binding protein): involved in, IBA
- GNAT3 (G protein subunit alpha transducin 3): involved in, IBA

Genes annotated directly: involved in, IEA (7):
- TULP1 (TUB like protein 1)
- CACNA2D4 (calcium voltage-gated channel auxiliary subunit alpha2delta 4)
- RPE65 (retinoid isomerohydrolase RPE65)
- CEP250 (centrosomal protein 250)
- GRM6 (glutamate metabotropic receptor 6)
- CCDC66 (coiled-coil domain containing 66)
- CACNA1F (calcium voltage-gated channel subunit alpha1 F)

GO term: detection of light stimulus involved in visual perception
The series of events involved in visual perception in which a light stimulus is received and converted into a molecular signal.
Identifier: GO:0050908
Synonyms: sensory detection of light during visual perception; sensory detection of light stimulus during visual perception; sensory transduction of light during visual perception; sensory transduction of light stimulus during visual perception; visual perception, detection of light stimulus; visual perception, sensory transduction during perception of light
Parent terms: is a detection of light stimulus involved in sensory perception; part of visual perception
